Transcription factor: Sgf11 (SAGA associated factor 11kDa)
Species: Drosophila melanogaster
Database: TransmiR v3, ChIP-seq

Level 1: binding at a predicted promoter (137):
- dme-let-7
- dme-mir-10
- dme-mir-100
- dme-mir-1000
- dme-mir-1001
- dme-mir-1003
- dme-mir-1006
- dme-mir-1007
- dme-mir-1008
- dme-mir-1012
- dme-mir-1013
- dme-mir-1015
- dme-mir-1016
- dme-mir-10404
- dme-mir-11
- dme-mir-11182
- dme-mir-12
- dme-mir-125
- dme-mir-13b-2
- dme-mir-190
- dme-mir-193
- dme-mir-2279
- dme-mir-2283
- dme-mir-2489
- dme-mir-2493
- dme-mir-2494
- dme-mir-2495
- dme-mir-2496
- dme-mir-2497
- dme-mir-2498
- dme-mir-2500
- dme-mir-2501
- dme-mir-2535b
- dme-mir-276a
- dme-mir-281-1
- dme-mir-281-2
- dme-mir-283
- dme-mir-286
- dme-mir-2a-1
- dme-mir-2a-2
- dme-mir-2b-1
- dme-mir-2b-2
- dme-mir-3
- dme-mir-303
- dme-mir-304
- dme-mir-306
- dme-mir-308
- dme-mir-309
- dme-mir-310
- dme-mir-311
- dme-mir-312
- dme-mir-313
- dme-mir-315
- dme-mir-318
- dme-mir-31a
- dme-mir-33
- dme-mir-3641
- dme-mir-3642
- dme-mir-3643
- dme-mir-3644
- dme-mir-3645
- dme-mir-375
- dme-mir-4
- dme-mir-4911
- dme-mir-4912
- dme-mir-4913
- dme-mir-4914
- dme-mir-4915
- dme-mir-4918
- dme-mir-4940
- dme-mir-4942
- dme-mir-4945
- dme-mir-4948
- dme-mir-4949
- dme-mir-4951
- dme-mir-4953
- dme-mir-4954
- dme-mir-4955
- dme-mir-4956
- dme-mir-4957
- dme-mir-4958
- dme-mir-4960
- dme-mir-4961
- dme-mir-4962
- dme-mir-4964
- dme-mir-4965
- dme-mir-4967
- dme-mir-4968
- dme-mir-4969
- dme-mir-4970
- dme-mir-4971
- dme-mir-4972
- dme-mir-4974
- dme-mir-4977
- dme-mir-4980
- dme-mir-4981
- dme-mir-4983
- dme-mir-4984
- dme-mir-4987
- dme-mir-5
- dme-mir-6-1
- dme-mir-6-2
- dme-mir-6-3
- dme-mir-7
- dme-mir-79
- dme-mir-8
- dme-mir-929
- dme-mir-92a
- dme-mir-92b
- dme-mir-9370
- dme-mir-9372
- dme-mir-9374
- dme-mir-9375
- dme-mir-9377
- dme-mir-9378
- dme-mir-9379
- dme-mir-9380
- dme-mir-9382
- dme-mir-9384
- dme-mir-9388
- dme-mir-965
- dme-mir-966
- dme-mir-967
- dme-mir-970
- dme-mir-980
- dme-mir-982
- dme-mir-988
- dme-mir-989
- dme-mir-991
- dme-mir-992
- dme-mir-994
- dme-mir-995
- dme-mir-998
- dme-mir-999
- dme-mir-9b
- dme-mir-9c
- dme-mir-iab-8
